# synaptobrevin 2-SNAP-25-syntaxin-1a-complexin I complex (GO:0070032)

Organism: Mus musculus
Source: miEAA, GO Annotations indirect mature

microRNAs (18):
mmu-miR-19b-3p, mmu-miR-7a-2-3p, mmu-miR-19a-3p, mmu-miR-466l-5p, mmu-miR-297a-5p, mmu-miR-34c-5p, mmu-miR-466i-5p, mmu-miR-149-5p, mmu-miR-124-3p, mmu-miR-297b-5p, mmu-miR-297c-5p, mmu-miR-466k, mmu-miR-324-3p, mmu-miR-9-5p, mmu-miR-7b-5p, mmu-miR-425-5p, mmu-miR-466d-5p, mmu-miR-7a-1-3p
